GO term: 6-phosphofructo-2-kinase/fructose-2,6-biphosphatase complex
Species: Xenopus tropicalis
Database: Gene Ontology annotations
Description: A homodimeric, bifunctional enzyme complex which catalyzes the synthesis and degradation of fructose 2,6-bisphosphate, and is required for both glycolysis and gluconeogenesis.
Identifier: GO:0043540
Parent terms: is a transferase complex, transferring phosphorus-containing groups; part of cytosol
Aspect: cellular component
Evidence codes: IBA biological aspect of ancestor

Genes annotated directly (1):
- pfkfb1 (6-phosphofructo-2-kinase/fructose-2,6-biphosphatase 1): part of, IBA
